Organism: Homo sapiens
Source: Enrichr library Rummagene kinases
Set type: gene sets mined from supplementary tables of open-access papers
Resource: https://rummagene.com/

Genes (46):
- HOXB13 (homeobox B13)
- HSF1 (heat shock transcription factor 1)
- SLC35E2A (solute carrier family 35 member E2A (pseudogene))
- EFHD2 (EF-hand domain family member D2)
- PPIL6 (peptidylprolyl isomerase like 6)
- CDADC1 (cytidine and dCMP deaminase domain containing 1)
- SMIM12 (small integral membrane protein 12)
- ICAM4 (intercellular adhesion molecule 4 (Landsteiner-Wiener blood group))
- GDPD5 (glycerophosphodiester phosphodiesterase domain containing 5)
- BCL2L13 (BCL2 like 13)
- GADD45B (growth arrest and DNA damage inducible beta)
- KMT5B (lysine methyltransferase 5B)
- INPP5A (inositol polyphosphate-5-phosphatase A)
- CXCL1 (C-X-C motif chemokine ligand 1)
- SERAC1 (serine active site containing 1)
- TAF1A (TATA-box binding protein associated factor, RNA polymerase I subunit A)
- EEF2KMT (eukaryotic elongation factor 2 lysine methyltransferase)
- LRPAP1 (LDL receptor related protein associated protein 1)
- PARP8 (poly(ADP-ribose) polymerase family member 8)
- UFM1 (ubiquitin fold modifier 1)
- TMEM171 (transmembrane protein 171)
- CNTF (ciliary neurotrophic factor)
- CXCL3 (C-X-C motif chemokine ligand 3)
- GPSM1 (G protein signaling modulator 1)
- PSD3 (pleckstrin and Sec7 domain containing 3)
- CXCL2 (C-X-C motif chemokine ligand 2)
- SGK1 (serum/glucocorticoid regulated kinase 1)
- VCPKMT (valosin containing protein lysine methyltransferase)
- MMP1 (matrix metallopeptidase 1)
- CHRM4 (cholinergic receptor muscarinic 4)
- ADM (adrenomedullin)
- PTP4A3 (protein tyrosine phosphatase 4A3)
- BST1 (bone marrow stromal cell antigen 1)
- TULP3 (TUB like protein 3)
- FAM86B1 (family with sequence similarity 86 member B1 (gene/pseudogene))
- ABITRAM (actin binding transcription modulator)
- NBEA (neurobeachin)
- SH3BGR (SH3 domain binding glutamate rich protein)
- FAM86B2 (family with sequence similarity 86 member B2)
- TESMIN (testis expressed metallothionein like protein)
- ZNF275 (zinc finger protein 275)
- RIOK2 (RIO kinase 2)
- SLC35E2B (solute carrier family 35 member E2B)
- HIC2 (HIC ZBTB transcriptional repressor 2)
- ZNF780A (zinc finger protein 780A)
- NT5DC2 (5'-nucleotidase domain containing 2)

Gene set: PMC10345132-41419 2023 5953 MOESM2 ESM.pdf-16-STK35 STK35
Study: PMC10345132
